GO term: carnitine catabolic process
Species: Pseudomonas aeruginosa PAO1
Database: Gene Ontology annotations
Description: The chemical reactions and pathways resulting in the breakdown of carnitine (hydroxy-trimethyl aminobutyric acid), a compound that participates in the transfer of acyl groups across the inner mitochondrial membrane.
Identifier: GO:0042413
Synonyms: carnitine breakdown; carnitine catabolism; carnitine degradation; vitamin Bt catabolic process; vitamin Bt catabolism
Parent terms: is a amino-acid betaine catabolic process; is a carnitine metabolic process
Aspect: biological process
Evidence codes: IEA electronic annotation; IMP mutant phenotype

Genes annotated directly (6):
- cdhA (3-hydroxybutyryl-CoA dehydrogenase): involved in, IMP PMID:19406895; IEA
- cdhB (carnitine dehydrogenase): involved in, IMP PMID:19406895
- cdhC (carnitine dehydrogenase): involved in, IMP PMID:19406895
- dhcA (dehydrocarnitine CoA transferase subunit A): involved in, IMP PMID:19406895
- dhcB (dehydrocarnitine CoA transferase subunit B): involved in, IMP PMID:19406895
- PA5388 (hypothetical protein): involved in, IMP PMID:19406895
